Organism: Macaca mulatta
Source: Gene Ontology annotations
Aspect: biological process
Evidence codes: IEA electronic annotation

Genes annotated directly: involved in, IEA (4):
- MMP2 (matrix metallopeptidase 2)
- SMAD2 (SMAD family member 2)
- SMAD3 (SMAD family member 3)
- TGFBR1 (transforming growth factor beta receptor 1)

GO term: trophoblast cell migration
Trophoblast cell migration that is accomplished by extension and retraction of a pseudopodium. Trophoblast cells line the outside of the blastocyst.
Identifier: GO:0061450
Parent terms: is a ameboidal-type cell migration; part of embryo implantation
